Organism: Homo sapiens
Source: Harmonizome dataset Pathway Commons Protein-Protein Interactions
Set type: interacting protein
Association: protein-protein associations from low-throughput or high-throughput protein-protein interaction data
Measurement: association by data aggregation

Genes (8):
- HOXA1 (homeobox A1)
- MAP2K4 (mitogen-activated protein kinase kinase 4)
- MAP2K7 (mitogen-activated protein kinase kinase 7)
- MAPK1 (mitogen-activated protein kinase 1)
- MAPK14 (mitogen-activated protein kinase 14)
- MAPK8 (mitogen-activated protein kinase 8)
- NRF1 (nuclear respiratory factor 1)
- UBC (ubiquitin C)

Set: DUSP22
dual specificity phosphatase 22.  (NCBI Entrez Gene Database, 56940)
Link: http://www.ncbi.nlm.nih.gov/gene/56940
